# regulation of axon extension involved in axon guidance

Organism: Drosophila melanogaster
Source: Gene Ontology annotations
Aspect: biological process
Evidence codes: IMP mutant phenotype

Any process that modulates the frequency, rate or extent of axon extension involved in axon guidance.

Genes annotated directly (3):
- CadN (Cadherin-N): involved in, IMP PMID:19766621
- Lar (Leukocyte-antigen-related-like): involved in, IMP PMID:19766621
- Liprin-alpha (Liprin-alpha): involved in, IMP PMID:19766621

Further genes annotated to more specific terms (3):
- tap (target of Poxn)
- Hr51 (Hormone receptor 51)
- chic (chickadee)

Identifier: GO:0048841
Parent terms: is a regulation of axon extension
Regulates: regulates axon extension involved in axon guidance
Child terms with annotated genes: positive regulation of axon extension involved in axon guidance (2); negative regulation of axon extension involved in axon guidance (1)
